Organism: Homo sapiens
Source: DisGeNET, all sources
Class: Disease or Syndrome

Score 0.3 or more (35):
INS PRKCB GCK IL6 INSR HNF1A AGER GCG PDX1 LEP NFE2L2 NOS3 CCL2 ADIPOQ PTGS2 LEPR SP1 IRS2 CD40 NQO1 GPX1 HSD11B1 SIM1 AKR1B1 COL3A1
FBN1 FCGR3B GLP1R HMGA1 ICAM1 IL1B ITGAM PRKAR1A CD163 PRDX4

Score 0.1 to 0.3 (101):
- MMP9 (matrix metallopeptidase 9)
- PPARGC1A (PPARG coactivator 1 alpha)
- AVP (arginine vasopressin)
- GRK2 (G protein-coupled receptor kinase 2)
- HCRT (hypocretin neuropeptide precursor)
- PRKCZ (protein kinase C zeta)
- ADIPOR1 (adiponectin receptor 1)
- HSPD1 (heat shock protein family D (Hsp60) member 1)
- HTR2A (5-hydroxytryptamine receptor 2A)
- LDHA (lactate dehydrogenase A)
- PCSK1 (proprotein convertase subtilisin/kexin type 1)
- ADA (adenosine deaminase)
- ADRB1 (adrenoceptor beta 1)
- CBL (Cbl proto-oncogene)
- CNTF (ciliary neurotrophic factor)
- CYP11A1 (cytochrome P450 family 11 subfamily A member 1)
- DRD1 (dopamine receptor D1)
- EPAS1 (endothelial PAS domain protein 1)
- GIPR (gastric inhibitory polypeptide receptor)
- HCRTR2 (hypocretin receptor 2)
- HNF4A (hepatocyte nuclear factor 4 alpha)
- PKLR (pyruvate kinase L/R)
- PLA2G4A (phospholipase A2 group IVA)
- PPARG (peroxisome proliferator activated receptor gamma)
- PRNP (prion protein (Kanno blood group))
- STAT3 (signal transducer and activator of transcription 3)
- HRH3 (histamine receptor H3)
- ABCC8 (ATP binding cassette subfamily C member 8)
- KCNJ11 (potassium inwardly rectifying channel subfamily J member 11)
- PAX4 (paired box 4)
- PIK3R1 (phosphoinositide-3-kinase regulatory subunit 1)
- MC4R (melanocortin 4 receptor)
- NEUROD1 (neuronal differentiation 1)
- ACAT1 (acetyl-CoA acetyltransferase 1)
- GATA6 (GATA binding protein 6)
- PLAGL1 (PLAG1 like zinc finger 1)
- KLF11 (KLF transcription factor 11)
- APPL1 (adaptor protein, phosphotyrosine interacting with PH domain and leucine zipper 1)
- AKT1 (AKT serine/threonine kinase 1)
- ALB (albumin)
- BLK (BLK proto-oncogene, Src family tyrosine kinase)
- CEL (carboxyl ester lipase)
- CLCNKB (chloride voltage-gated channel Kb)
- CRK (CRK proto-oncogene, adaptor protein)
- MAPK14 (mitogen-activated protein kinase 14)
- DPP4 (dipeptidyl peptidase 4)
- ATN1 (atrophin 1)
- FOXO1 (forkhead box O1)
- GABPA (GA binding protein transcription factor subunit alpha)
- GCGR (glucagon receptor)
- GIP (gastric inhibitory polypeptide)
- GPT (glutamic--pyruvic transaminase)
- HIF1A (hypoxia inducible factor 1 subunit alpha)
- IAPP (islet amyloid polypeptide)
- IGF1 (insulin like growth factor 1)
- IL10 (interleukin 10)
- IRS1 (insulin receptor substrate 1)
- ITPR3 (inositol 1,4,5-trisphosphate receptor type 3)
- LMNA (lamin A/C)
- PHKG2 (phosphorylase kinase catalytic subunit gamma 2)
- PIK3CA (phosphatidylinositol-4,5-bisphosphate 3-kinase catalytic subunit alpha)
- PIK3CB (phosphatidylinositol-4,5-bisphosphate 3-kinase catalytic subunit beta)
- PIK3CD (phosphatidylinositol-4,5-bisphosphate 3-kinase catalytic subunit delta)
- PIK3CG (phosphatidylinositol-4,5-bisphosphate 3-kinase catalytic subunit gamma)
- PRKAA1 (protein kinase AMP-activated catalytic subunit alpha 1)
- PRKAA2 (protein kinase AMP-activated catalytic subunit alpha 2)
- MAPK1 (mitogen-activated protein kinase 1)
- REN (renin)
- ROS1 (ROS proto-oncogene 1, receptor tyrosine kinase)
- SI (sucrase-isomaltase)
- ST3GAL4 (ST3 beta-galactoside alpha-2,3-sialyltransferase 4)
- SLC2A1 (solute carrier family 2 member 1)
- SLC2A4 (solute carrier family 2 member 4)
- SLC5A2 (solute carrier family 5 member 2)
- TCF7L2 (transcription factor 7 like 2)
- TGFB1 (transforming growth factor beta 1)
- TLR4 (toll like receptor 4)
- TNF (tumor necrosis factor)
- TP53 (tumor protein p53)
- VEGFA (vascular endothelial growth factor A)
- AIMP2 (aminoacyl tRNA synthetase complex interacting multifunctional protein 2)
- MGAM (maltase-glucoamylase)
- GRAP2 (GRB2 related adaptor protein 2)
- EIF2AK3 (eukaryotic translation initiation factor 2 alpha kinase 3)
- LRPPRC (leucine rich pentatricopeptide repeat containing)
- ZMPSTE24 (zinc metallopeptidase STE24)
- AHSA1 (activator of HSP90 ATPase activity 1)
- TXNIP (thioredoxin interacting protein)
- SIRT1 (sirtuin 1)
- RNF19A (ring finger protein 19A, RBR E3 ubiquitin protein ligase)
- POLDIP2 (DNA polymerase delta interacting protein 2)
- PTPN22 (protein tyrosine phosphatase non-receptor type 22)
- FGF21 (fibroblast growth factor 21)
- HYMAI (hydatidiform mole associated and imprinted)
- ARMC5 (armadillo repeat containing 5)
- EHMT1 (euchromatic histone lysine methyltransferase 1)
- RFX6 (regulatory factor X6)
- PTF1A (pancreas associated transcription factor 1a)
- ZFP57 (ZFP57 zinc finger protein)
- INS-IGF2 (INS-IGF2 readthrough)
- ZGLP1 (zinc finger GATA like protein 1)

Score below 0.1, mostly text-mined (961):
CAT, DECR1, FN1, GH1, HMGB1, SERPINE1, PRKAB1, PRKCA, SLC5A1, NLRP3, ACE, PPARA, NOX4, AGT, BDNF, EPHB2, EPO, MTOR, SOD2, DNM1L, SETD2, WNK1, APOE, CRP, CYBB,
GCKR, GLO1, HMOX1, IL18, POMC, PTEN, RELA, SLC2A2, SYT1, THBS1, VCAM1, GORASP1, AGTR1, CRMP1, CTNNB1, GSK3B, IL17A, KDR, MMP2, NFKB1, PON1, MOK, TRPC6, TXN, UCP2,
UTRN, VDR, PDHX, DENR, DAPK2, RCBTB1, GPBAR1, GOLGA6A, MIR126, MIR146A, ALDH2, ANGPT2, APRT, BCL2, BGLAP, CASP3, CD36, CD59, EDN1, EGR1, FGF2, FOXO3, G6PC1, IFNG, MFAP1,
MTNR1B, MAPK8, PTPN1, CXCL12, SGK1, VWF, NFAT5, SIRT3, SLC17A5, PRRT2, LOC102723407, ADCY5, PARP1, AKT2, AMY2A, APOA1, APOB, APOC3, APP, ARG1, ATF3, BMP7, CASP1, CDH5, CREM,
ESR1, F3, PTK2B, FASN, FGF1, FFAR1, NR3C1, GYS1, HGF, HK2, HSPA4, IGF1R, IL1RN, IL4, CXCL8, LPL, MAPT, MBL2, MTHFR, NGF, NUCB2, TNFRSF11B, P2RX7, PDK4, ENPP1,
SERPINF1, PLA2G1B, PLG, PPARD, MAPK3, RAC1, ROCK1, SELP, SHBG, SOD1, STK11, CRIPTO3, TGM2, TLR2, TTR, VDAC1, BECN1, SOCS3, FST, DIANPH, IL22, GAL, MLXIPL, FAM3B, ROBO4,
TRIB3, ACE2, FTO, PNPLA3, SLC30A8, ASPG, MALAT1, MIR223, MIR34A, ABCA1, ACHE, ACTB, ADORA2B, ADRB3, AGTR2, ALOX15, ANPEP, AQP7, AQP9, ATIC, ATM, BCHE, BNIP3, BTC, TSPO,
VPS51, CAV1, CAV3, CD86, CDK4, CEBPA, FOXN3, CHRM3, COMP, CREB1, CRY1, CSF1, DBP, DNMT1, DRD2, RCAN1, DUSP1, EGFR, ENO2, ESR2, FABP4, FOXM1, FOS, FOSB, GFAP,
GFPT1, GJA1, GLS, GYS2, HBG2, HMGCR, HOXD13, HSF1, HSPA5, HSP90AA1, HSPG2, IDE, IGF2, IGFBP2, IL1A, IL1R1, CXCL10, JUN, JUNB, JUND, LGALS3, SMAD3, MDM2, NR3C2, MST1,
MYD88, NEU1, NOS1, NOS2, NOTCH1, NPY, REG3A, PAX6, PC, PCK2, PCNA, PECAM1, SERPINA1, PRKCD, PTH, RENBP, RPS19, SCT, CCL5, SELE, SELENOP, SLC5A3, SMN1, SMN2, SNAP25,
SPP1, SREBF1, SREBF2, SST, TCF21, TEK, TFAM, TKT, CRISP2, TRPC3, TSC2, TRPV1, WFS1, YWHAZ, CXCR4, SLC39A7, STAM, PDE5A, TNFSF10, DLK1, MBD2, LONP1, KL, ABCG2, RAPGEF5,
NAMPT, KLF2, NSA2, UNC13B, HPSE, KLRK1, MMRN1, KDM1A, SMUG1, MCAT, HIPK2, BRD7, SLC30A10, APOM, KMT5AP1, G6PC2, FAM3A, NOD2, HHIP, P2RY12, CORO7, SETD7, SPZ1, SLC30A7, PLB1,
CRTC2, PRSS55, NRK, HSPA12A, MIR140, MIR155, MIR24-1, MIR26B, MIR375, C20orf181, FOXO6, KLRC4-KLRK1, ABCA4, ACACA, ACVRL1, ADCYAP1, PLIN2, ADK, ADM, ADRA1A, ADRA2B, JAG1, AHR, AHSG, AIF1,
ALAD, ALDOB, ALK, ALX3, AMPD1, ANGPT1, ANXA5, XIAP, APOA4, KLK3, AQP3, AQP5, AR, ARF6, ARRB1, ARRB2, ARSA, ASAH1, ATP2A3, BAX, CCND1, HCN2, BMP4, BRS3, KLF9,
C5AR1, CACNA1D, CAPN1, CASP8, CASR, RUNX2, MS4A1, CD33, ENTPD1, CD40LG, CD44, CD68, LRBA, CDC25C, CDC42, CDK2, CDK5, CDKN1A, CEACAM5, CMA1, CMKLR1, CNR1, COPA, COX4I1, CPT1A,
CPT2, CREBBP, CRH, CRYZ, CSF1R, CSF2, VCAN, CCN2, CTLA4, CUX1, CYBA, CYC1, CYP1B1, CYP2E1, DAB2, DCN, DDIT3, DEFB1, TIMM8A, DIO2, DLD, DLG1, DMD, DMRT1, DYNC1H1,
DUSP6, DUSP9, E2F1, ECE1, S1PR1, S1PR3, EDNRA, EEF1A2, EGF, ELAVL1, ENO1, EP300, EPHX2, EPOR, ESRRG, EZH2, F2, FAAH, FABP1, FANCC, FGB, FGL1, FGR, FLT1, FMO3,
NR5A1, GAST, GAD1, GALR1, GALNT2, GAS6, GATA4, GCH1, GDF2, MSTN, GDNF, GFER, GGT1, GHR, GHSR, GCLC, GLDC, GLUL, CXCR3, GPER1, GPR42, GPX5, GSTT1, GUSB, HAS2,
HBB, HCLS1, HCRTR1, HLA-B, HLA-DMA, HLA-DMB, HLA-DRB1, NR4A1, SLC29A2, HNRNPA1, TLX2, HPRT1, AGFG1, PRMT1, HES1, HSPA1A, HSPA1B, HTR2C, IARS1, IRF8, IGFBP1, IGFBP3, IGFBP7, CCN1, IKBKB,
IL2, IL2RB, IL7R, IL13, FOXK2, INSRR, IRF3, ITGA2, JAK2, KCNH2, KCNQ1, KNG1, KRAS, LDLR, LECT2, LGALS1, LIPE, LOX, LRP5, LTA, LTBR, SMAD2, MAP2, MDM4, MEFV,
MAP3K5, RAB8A, MEN1, MFGE8, MIP, MITF, KMT2A, MMP3, MMP7, MMP16, MPG, MPO, ABCC1, MT2A, RNR2, MYC, MYLK, NCK1, NFE2, NFIL3, NFKBIA, CCN3, SLC11A2, NRTN, DDR2,
NTS, NR4A2, OGG1, OPA1, OPRK1, OPRM1, OSM, P2RX1, P2RX3, P2RX4, P2RX5, P2RY1, P2RY2, PAK1, PAWR, PAX3, PCK1, PDCD1, PDK1, POLA1, PFKM, ABCB1, SLC25A3, PIM1, PIN1,
PIN4, PKM, PLA2G2A, PLAT, PLAUR, PLTP, PLXNA1, PML, PON2, POU1F1, CTSA, PPIA, PPID, PPP2CA, PTPA, PRKCI, PRKD1, MAPK7, MAP2K6, MAP2K7, PROX1, PTCH1, PTGDS, PTGS1, PTPN2,
PTPN4, PTPN9, PTPRN, PTX3, RARA, RASGRF1, RBP3, RBP4, REG1A, RFC1, RHEB, BRD2, RORC, RPL10, RPL29, RPL36A, RPS6KB1, CLIP1, S100A1, SORT1, S100A8, S100B, ACSM3, SAT1, SCD,
SCN10A, SCP2, CCL3, CCL18, CXCL5, CX3CL1, SDC2, SDC4, SIX3, SLC1A3, SLC2A3, SLC6A6, SLC9A1, SLC16A1, SLC19A1, SLC20A1, SLPI, SNAI2, SMO, SNCA, SOAT1, SORD, SPARC, SRC, SSTR4,
ST13, STAR, STAT5A, SULT1E1, SUV39H1, SYCP1, TAC1, TAT, TBX1, TBXA2R, TCF3, ZEB1, PPP1R11, TF, TFE3, TFPI, TFRC, TG, TGFB3, THBS2, KLF10, TIMP1, TIMP2, TIMP3, TLR1,
TM7SF2, TMPRSS2, TNFRSF1A, TNFRSF1B, TPT1, TRH, UBE2V1, UCHL1, UCP3, UGCG, NR1H2, VASP, VDAC2, VEGFB, VEGFC, VIM, VIP, BEST1, CLIP2, YY1, CNBP, AIR, MLRL, FZD4, PLA2G6,
ULK1, STK24, DOC2B, DGKD, APOL1, DEGS1, KHSRP, AOC3, NCOA1, RIPK1, TNFSF14, TNFRSF14, RIPK2, SNAP23, PROM1, KAT2B, ARHGEF7, SPHK1, SGPL1, TRPA1, F2RL3, USP14, SLC16A4, SLC16A3, P2RX6,
LPAR2, XPR1, MTA2, S1PR2, KLF4, SLC22A8, MAP4K4, PICK1, ATG5, GAL3ST1, GDF15, PRDX6, DCAF1, HDAC9, BMS1, RNF10, GFPT2, THRAP3, HCN4, PTPRU, PPIF, CTDSP2, RASGRP1, LPCAT3, ABCC4,
MICU1, SYCP2, RACK1, IFI30, FAM3C, MAD2L2, VAT1, NCOA2, SEMA3C, DEAF1, ATG7, SLC35A1, CCT2, PDPN, IGF2BP2, CXCR6, CD226, SIX2, NES, SRSF10, C1QL1, RAB10, MTMR11, EHMT2, METAP2,
CAPN10, PSIP1, PTGDR2, INPP5F, SIRT2, DKK1, P2RX2, NT5C2, UNC13A, MCF2L2, ATG4B, TBC1D1, PHLPP1, NEDD4L, SIRT5, ANGPTL2, PES1, DDAH2, LPAR3, LY96, FTSJ1, TXN2, PART1, SH2B1, CHMP2B,
NGDN, SNED1, KIFBP, FBXO2, FBXO8, HSPB8, SIGLEC7, INTU, SERP1, HPGDS, BHLHE22, DESI1, SGSM3, FLVCR1, MCTS1, KLF15, TRPM5, CERS2, A1CF, OBP2A, DUOX2, NEUROG3, TAS2R13, ASCC1, TVP23B,
HSPA14, GP6, NT5C3A, NRN1, DACT1, SIRT6, GDE1, EMCN, LUC7L3, DUOX1, ERRFI1, KRT20, DDIT4, TRPM7, RETSAT, CASZ1, CYP2W1, PID1, SLC38A4, AGGF1, PNPO, RHOT1, FBXW7, STAP2, ZDHHC7,
ANGPTL8, POLE4, RETN, CHPT1, SLC12A9, ACKR3, SLC24A3, RPTOR, SEMA6A, POLD4, PTBP2, CTDSP1, NLRC4, IL21, GER, TRPV4, SCPEP1, LGR6, SLC25A19, ELOVL5, PROK2, NPVF, FN3K, ABCG8, FBRS,
ELOVL1, BRD9, DUSP26, GGCT, EFHD2, NOX5, ADIPOR2, ASRGL1, HKDC1, SCUBE1, KCNH6, TSC22D4, HMCN1, QRFPR, RPAIN, COX4I2, CNDP1, ORAI1, GALP, WNT3A, IL33, NEXN, DNER, FOXP2, EGLN3,
MRAP2, MARCHF3, SNAP47, MRGPRX3, MRGPRX4, FTSJ3, MSI2, RBM45, GPR151, PTRH1, TRIM69, SRXN1, SIRPA, FGFBP3, NRG4, TICAM1, SIK1, SLC35G1, OXER1, GLIS3, CENPX, ZBTB7C, GPRC6A, CADM2, PCSK9,
MRGPRX1, OR10A4, ZFP69, QRFP, PWAR4, GPR142, ZACN, ENHO, SMIM1, MAFA, MIRLET7B, MIRLET7C, MIR106A, MIR106B, MIR107, MIR129-2, MIR132, MIR144, MIR145, MIR150, MIR152, MIR17, MIR182, MIR200B, MIR200C,
MIR206, MIR23A, MIR27A, MIR29A, MIR29C, MIR301A, VN1R17P, GPR166P, XRCC6P5, MIR135B, MIR423, MIR451A, MIR503, DELYQ11, MIR486-1, NCF1, GGTLC5P, MIR33B, MIR592, GGTLC3, POTEF, GGT2P, CCR2, GGTLC4P, TRAP,
DIP, P2RX5-TAX1BP3, MIR4454, PGR-AS1, LOC102723971, DALIR, PERCC1, CST12P, RN7SL263P, H3P5, H3P40

Disease: Hyperglycemia
UMLS: C0020456
